Organism: Drosophila melanogaster
Source: Gene Ontology annotations
Aspect: biological process
Further genes annotated only to more specific terms: 801
Evidence codes: IBA biological aspect of ancestor; IEA electronic annotation; IMP mutant phenotype

Genes annotated directly (5):
- cas (castor): involved in, IMP PMID:20335359
- dati (datilografo): involved in, IMP PMID:25291190
- hb (hunchback): involved in, IMP PMID:20335359
- pdm2 (POU domain protein 2): involved in, IMP PMID:20335359; IEA
- sdt (stardust): involved in, IBA

Genes annotated directly: involved in, IEA (16):
ct, dsh, Galphai, Galphao, l(1)sc, loco, pico, RhoGAP15B, salm, sc, wg, Wnt10, Wnt2, Wnt4, Wnt5, Wnt6

GO term: generation of neurons
The process in which nerve cells are generated. This includes the production of neuroblasts and their differentiation into neurons.
Identifier: GO:0048699
Synonyms: neuron generation
Parent terms: is a neurogenesis
Child terms with annotated genes: neuron migration (9); neuroblast proliferation (58); neuroblast differentiation (52); neuron differentiation (757)
